GTF2IRD2 (GTF2I repeat domain containing 2)
Homo sapiens, ChEA3 tissue library, muscle

Content: genes co-expressed with the factor in samples of this tissue

Co-expressed genes (300):
ZNF774, C5AR2, ICA1L, ABCC9, RP11-229P13.2, HERC1, ALDH8A1, RASGRP3, SULT1C2, CPT2, N4BP2L2, USF3, PTGR3, SPPL2A, SLC25A16, KANSL1L, CCL16, GTF2IRD2B, NPHP1, KLHL24, CD6, B3GALNT2, VPS13D, GABPB2, PCDHGA8,
ZNF383, ATP1A4, VPS13A, CH17-472G23.4, ICE2, ZNF283, HOGA1, AMY2B, SLC60A2, KALRN, RNF115, ARL17B, DMD, ZNF268, ESR1, PPARGC1B, F8, ATP8A1, PPM1L, PKD2L2, SSH2, PIAS2, ZC3H6, ACSL6, SPIB,
RALGAPA1, FGGY, NRDE2, ZNF500, BEST3, PDE4DIP, DPH6, PRKAA2, CEACAM22P, CLASP1, SLC16A10, AKAP9, SLCO5A1, HERC2P9, RALGAPA2, PGPEP1, ZBTB20, ETFBKMT, CLASP2, AOPEP, GREB1L, USP24, SLC52A1, USP54, MAP4K1,
ANO5, ZNF546, ZNF780B, ZBTB25, MPV17L, CDKAL1, CIITA, P2RX5-TAX1BP3, USP15, ZNF844, PLCL2, TOR3A, AKAP6, ADGRD2, SHE, UBR2, PATJ, SLC8A3, ZNF554, PTPN4, TAF8, ABCA5, S1PR3, BCLAF3, SMYD4,
ABHD1, SALL4P7, FSD1L, TPD52L1, RPS6KA5, CEP350, WDR7, EPHA3, AC096949.1, DNAH3, RP11-259P15.4, MTPAP, BAZ2B, CASP10, PCDHGB8P, HECTD1, ZNF674, HYPK, MTMR3, ZNF7, USP13, TMEM131L, RP11-568K15.1, ODAD1, CCDC39,
PZP, DDI2, ANKAR, PCBD2, MLANA, ZNF44, MYPN, ZNF169, KIF1B, CMYA5, MSANTD1, EGF, AGBL3, IL12RB1, TMEM145, ELF2, MDM4, TCP11L2, CATSPER2, PCMTD1, NLRC3, UNC13B, NEB, ZNF385C, GPR155,
SOX6, FANCC, SGK3, AGBL1, TCF23, SIDT1, NEU3, ZNF440, RP11-9J18.1, ABCB4, JAK2, LRP1B, PCM1, ATG14, ZNF273, TUBD1, DHODH, SP4, PXMP4, AC024560.3, CEP85L, DAPK2, ASH1L, ARGFXP1, OTUD7B,
NR3C2, GPATCH2L, PEX26, ZNF680, RP11-231P20.2, RPS6KL1, ITGAD, MBNL1, ZFYVE26, ZNF280D, FBXW7, SMG1P5, PPP2R3A, SAR1B, LAIR1, RMND5A, FRY, UBXN2A, C2orf92, MAPKAPK5, VPS13C, FLJ42102, ROCK2, NRAP, ZNF808,
ZBTB44, CLIP1, TBC1D8, PDE7A, ADRB2, BCAS3, ACAP1, KCNRG, LNPEP, TMEM116, ARHGAP10, SLC25A45, RIF1, RP11-124D2.7, ASB18, BKGD, TUT4, STAG3L3, PPP1R3A, RP11-58E21.1, EPC1, TNKS2, NOL9, UBN2, TPM3,
INPP5B, RP11-18B3.2, USHBP1, ZNF791, SHROOM4, MRRF, ZNF506, APOC1P1, NEK10, PCDHGA6, AMOTL1, PPARA, MYOM2, TDRD3, SNX13, COL4A3, SLC51A, KLHL31, NHLRC2, RASSF9, ZNF91, DENND2C, RP11-1023L17.1, DYRK1A, FBXO40,
SYNE2, TTC7B, AC013461.1, ADAM20, UBE3A, LRIG2, NR5A2, BRD10, MDN1, MAP2K6, BMP2KL, MYOM3, ELMOD3, FHIP1A, SPATA31G1, SPRYD4, PTPRQ, HYAL4, SFMBT1, RBSN, MED13, ZNF160, HSPBAP1, TCEANC, LRCH3,
ADCY2, KMT2C, RP11-213G2.3, SNX29P2, NFIA, SLC4A5, KCNJ2, ZNF233, HCAR1, CFLAR, ZNF875, PTPRB, TSPYL6, DGKG, TXLNB, FILIP1L, ZNF568, DPY19L1P1, RNF144B, FGD5P1, STON2, GIGYF2, SFXN5, ACOT11, ZNF527
